Disease: DEAFNESS, CATARACT, IMPAIRED INTELLECTUAL DEVELOPMENT, AND POLYNEUROPATHY
Species: Homo sapiens
Database: Rat Genome Database disease ontology annotations
Description: This disease is characterized by early-onset of deafness, cataract, severe developmental delay, and severely impaired intellectual development. Patients later develop polyneuropathy of the lower extremities, associated with depigmentation of the hair in that area.
Identifier: DOID:9003595
Synonyms: DCIDP
Parent terms: is a intellectual disability; is a polyneuropathy; is a cataract; is a Deafness
Evidence codes: IAGP association of genotype and phenotype

Genes annotated directly (1):
- PSMC3 (proteasome 26S subunit, ATPase 3): IAGP from OMIM
